# MRCS syndrome

Organism: Homo sapiens
Source: GenCC gene-disease validity submissions

Genes (1):
- BEST1 (bestrophin 1): supportive (autosomal dominant, Orphanet) PMID:15452077

Identifier: MONDO:0016979
